GO term: uniplex complex
Species: Xenopus tropicalis
Database: Gene Ontology annotations
Description: A calcium channel complex in the mitochondrial inner membrane capable of highly-selective calcium channel activity. Its components include the EF-hand-containing proteins mitochondrial calcium uptake 1 (MICU1) and MICU2, the pore-forming subunit mitochondrial calcium uniporter (MCU) and its paralog MCUb, and the MCU regulator EMRE.
Identifier: GO:1990246
Synonyms: mitochondrial uniporter complex; mitochondrial uniporter holocomplex
Parent terms: is a calcium channel complex; is a inner mitochondrial membrane protein complex
Aspect: cellular component
Evidence codes: IBA biological aspect of ancestor; IEA electronic annotation; ISS sequence or structural similarity

Genes annotated directly (2):
- micu1 (mitochondrial calcium uptake 1): part of, ISS; IBA
- smdt1 (single-pass membrane protein with aspartate-rich tail 1): part of, IEA; ISS

Genes annotated directly: part of, IBA (4):
mcub, micu2, mcu, micu3
